Organism: Homo sapiens
Source: miEAA, miRTarBase mature

microRNAs (15):
hsa-let-7a-5p, hsa-miR-1468-3p, hsa-miR-192-5p, hsa-miR-215-5p, hsa-miR-450b-5p, hsa-miR-4771, hsa-miR-518a-5p, hsa-miR-527, hsa-miR-548aj-5p, hsa-miR-548aw, hsa-miR-548f-5p, hsa-miR-548g-5p, hsa-miR-548l, hsa-miR-548n, hsa-miR-548x-5p

microRNA set: CRYBG3
